# cerebellar ataxia, impaired intellectual development, and dysequilibrium syndrome 2

Organism: Mus musculus
Source: Alliance of Genome Resources disease annotations
Evidence codes: IEA electronic annotation

A cerebellar ataxia, impaired intellectual development, and dysequilibrium syndrome that has material basis in homozygous mutation in the WDR81 gene on chromosome 17p13.3.

Associated genes (1):
- Wdr81 (WD repeat domain 81): implicated via orthology, IEA based on WDR81 (Hsa)

Identifier: DOID:0070557
Synonyms: CAMRQ2; CAMRQ syndrome 2; cerebellar ataxia and mental retardation with or without quadrupedal locomotion 2; CEREBELLAR ATAXIA, INTELLECTUAL DISABILITY, AND DYSEQUILIBRIUM SYNDROME 2; cerebellar ataxia, mental retardation, and disequilibrium syndrome 2; cerebellar ataxia, mental retardation, and dysequilibrium syndrome 2
Parent terms: is a cerebellar ataxia, impaired intellectual development, and dysequilibrium syndrome
